# interleukin-20 receptor binding

Organism: Sus scrofa
Source: Gene Ontology annotations
Aspect: molecular function
Evidence codes: IEA electronic annotation

Binding to an interleukin-20 receptor.

Genes annotated directly (1):
- IL20 (interleukin 20): enables, IEA

Identifier: GO:0045517
Parent terms: is a cytokine receptor binding
